Organism: Homo sapiens
Source: Harmonizome dataset Pathway Commons Protein-Protein Interactions
Set type: interacting protein
Association: protein-protein associations from low-throughput or high-throughput protein-protein interaction data
Measurement: association by data aggregation

Genes (1071):
ABCF1, ABCF3, ABR, ACAP2, ACIN1, ACOT11, ACTB, ACTL6A, ACTN4, ACTR1A, ACTR2, ADAM10, ADAR, ADNP, ADRM1, AFG2A, AGK, AGO1, AHNAK, AIDA, AKAP8, AKT1S1, ANAPC1, ANAPC2, ANAPC7,
ANKRD11, ANLN, ANXA1, ANXA11, ANXA2, ANXA3, ANXA4, ANXA5, ANXA6, ANXA7, ANXA9, AP1B1, AP1G1, AP1M2, AP2A1, AP2B1, AP3B1, AP3D1, AP3M1, AP3S1, ARAP1, ARCN1, ARF1, ARF4, ARFIP1,
ARGLU1, ARHGAP35, ARHGAP8, ARHGEF1, ARHGEF10L, ARHGEF2, ARID1A, ARL1, ARL2, ARL6IP1, ARL8A, ASAH1, ASPSCR1, ATAD3A, ATG5, ATG7, ATM, ATP1A1, ATP6V0C, ATP6V0D1, ATP6V1A, ATP6V1B2, ATP6V1C1, ATP6V1C2, ATP6V1D,
ATP6V1E1, ATP6V1G1, ATP6V1H, AURKB, BAZ1A, BAZ1B, BCAP29, BCAP31, BCAS2, BCCIP, BCLAF1, BET1, BID, BIN1, BLOC1S5, BLOC1S6, BRD2, BRD4, BRD7, BRD8, BTAF1, BUB1, BUB1B, BUB3, BZW1,
C1orf35, CAB39, CACYBP, CADM1, CADPS2, CALR, CANX, CAPG, CAPZA1, CARD10, CASK, CCDC50, CCNB1, CCND1, CCT2, CCT3, CCT4, CCT5, CCT6A, CCT7, CCT8, CDC16, CDC20, CDC23, CDC27,
CDC42, CDC42BPB, CDC5L, CDC73, CDIPT, CDK1, CDK4, CDK5, CDK9, CDKN2AIP, CENPV, CEP55, CFL1, CHD1L, CHD3, CHD4, CHD8, CHEK1, CHERP, CHMP1A, CHMP1B, CHMP2A, CHMP5, CHP1, CISD2,
CKAP5, CLASP1, CLINT1, CLNS1A, CLTA, CLTC, CNN2, CNOT1, CNOT10, CNOT12, CNOT3, CNPY3, COG3, COG4, COMMD3, COPA, COPB1, COPB2, COPE, COPG1, COPG2, COPS5, COPZ1, CPNE1, CPNE3,
CPSF2, CPSF3, CPSF7, CSE1L, CSNK1A1, CSNK2A1, CSNK2A2, CSNK2B, CSTF3, CTNNA1, CTNNB1, CTNND1, CUL1, CWC15, CWC22, CWC27, DCAF1, DCC, DCP1A, DCTN2, DCTN3, DDB1, DDOST, DDX17, DDX19A,
DDX19B, DDX39A, DDX39B, DDX3X, DDX3Y, DDX41, DDX42, DDX47, DDX5, DDX6, DEPDC7, DGKK, DGKQ, DHX15, DHX9, DIAPH1, DICER1, DIDO1, DKC1, DMAP1, DNAJA1, DNAJA2, DNM1L, DNM2, DNMBP,
DOCK1, DOCK5, DOCK6, DOCK8, DPY30, DRG1, DSP, DST, DTYMK, DUSP3, DYNC1H1, DYNC1I2, DYNC1LI1, DYNC1LI2, DYNLL1, EBNA1BP2, ECSIT, ECT2, EDC4, EEF1A1, EEF1A1P5, EEF1A2, EFTUD2, EHD1, EHD4,
EHMT1, EIF2B1, EIF2B2, EIF2B3, EIF2B5, EIF2D, EIF2S1, EIF2S2, EIF2S3, EIF3B, EIF3E, EIF3G, EIF3I, EIF4A1, EIF4A2, EIF4A3, EIF4E3, EIF4G2, EIF5A2, EIF5B, EIPR1, ELAVL1, ELF2, ELMO3, ELP1,
ENAH, ENY2, EPB41L1, EPB41L2, EPB41L3, EPHA2, EPPK1, EPS8, EPS8L2, EPS8L3, ERAL1, ERCC1, ERCC6L, ERGIC1, ERGIC3, ERLIN1, ERLIN2, ETF1, ETV6, EWSR1, EXOC1, EXOC2, EXOC3, EXOC4, EXOC5,
EXOC6, EXOC7, EXOC8, EXOSC10, EZR, FAF1, FANCD2, FANCI, FASN, FAU, FEN1, FERMT1, FGD4, FHOD1, FLNB, FLOT1, FNBP1L, FRMPD3, FUS, GAA, GAPDH, GATAD2A, GBF1, GCN1, GDI2,
GEMIN4, GEMIN6, GID8, GIGYF2, GLYR1, GMPS, GNA11, GNAI1, GNAI2, GNAI3, GNAS, GNB1, GNB3, GOLGA2, GOLGB1, GOLIM4, GOLPH3, GOPC, GOSR1, GOSR2, GPATCH8, GPRC5A, GPS2, GRB2, GRIPAP1,
GSDME, GSK3B, GTF2I, GTF3C2, GTF3C5, GTPBP1, GULP1, H1-10, H2AC12, H2AC13, H2AC14, H2AC19, H2AC20, H2AC25, H2AC4, H2AC6, H2AC7, H2AJ, HAUS7, HBS1L, HCFC1, HDAC1, HDAC2, HDLBP, HELLS,
HGS, HIC2, HIP1R, HIRA, HLA-C, HLTF, HNF4A, HNRNPA2B1, HNRNPC, HNRNPF, HNRNPH1, HNRNPK, HNRNPM, HNRNPR, HNRNPU, HNRNPUL1, HOOK1, HSD17B10, HSP90AA1, HSP90AB1, HSP90B1, HSPA12A, HSPA1B, HSPA1L, HSPA5,
HSPA6, HSPA8, HSPB1, HSPD1, HTT, HUWE1, ILF2, ILF3, ILKAP, INTS1, INTS3, INTS6, INTS8, IPCEF1, IPO5, IPO7, IPO9, IQGAP1, IQGAP2, IQGAP3, IRF3, IST1, ITPK1, JAK1, KANK1,
KANSL1, KCTD9, KDM1A, KHDRBS1, KHSRP, KIF11, KIF1A, KIF20B, KIF21A, KIF2A, KIF2C, KIF4A, KIF5B, KIFC1, KLC1, KLC2, KLC4, KNL1, KPNA2, KPNB1, LAMP1, LAS1L, LENG9, LGMN, LGR5,
LIMS1, LIN7C, LMNA, LMO7, LRCH4, LRP10, LRRC1, LRRC40, LRWD1, LYAR, MACF1, MAD1L1, MAD2L1, MAGEE2, MAP2K3, MAP2K4, MAP2K7, MAP7, MAPK1, MAPK14, MAPK3, MAPK7, MAPK8, MAPK8IP3, MAPKAPK3,
MAPRE1, MARK2, MATR3, MCM2, MDN1, MED12, MED12L, MED16, MED4, MELK, MLLT3, MOSPD2, MPP2, MRE11, MRPS27, MSH2, MSH6, MTA2, MTA3, MTOR, MTREX, MVP, MYBBP1A, MYH9, MYL6,
MYL6B, MYO15B, MYO7B, MYOF, NACC1, NAF1, NAPG, NAT10, NBN, NCAPD2, NCAPG, NCAPH, NCOR1, NDC80, NELFB, NF1, NFKB2, NIBAN2, NIPBL, NME4, NONO, NPM1, NRAS, NRBP1, NRG1,
NSF, NSMCE3, NSUN5, NTN1, NUDC, NUDT21, NUF2, NUMA1, NUP107, NUP155, NUP50, NUP93, ORC2, ORC3, OSBP, OSBPL10, OXSR1, PAK4, PARP1, PARVA, PARVB, PCBP1, PCBP2, PCNT, PDCD1,
PDCD4, PDCD6, PDCD6IP, PDLIM7, PDS5A, PDS5B, PELO, PFKM, PFKP, PGAM5, PHB1, PHB2, PHGDH, PICALM, PIK3C2B, PIK3R1, PIN1, PIP4K2A, PIP4K2B, PIP4K2C, PITPNA, PITPNB, PKN2, PLA2G12A, PLA2G4A,
PLA2G4B, PLEC, PLEK2, PLEKHA2, PLEKHA5, PLEKHA7, PLEKHF2, PLEKHG3, PLEKHH1, PLIN3, PLK1, PLRG1, PLS1, PNN, POLD1, POLR1C, POLR3D, POLR3E, PPFIA1, PPM1A, PPM1D, PPP1CA, PPP1CB, PPP1R7, PPP1R9B,
PPP2CA, PPP2R1A, PPP4R3A, PPP5C, PRAF2, PRCC, PRKAB1, PRKAG1, PRKAR2A, PRKCD, PRKDC, PRKRA, PRMT5, PRP4K, PRPF19, PRPF3, PRPF6, PRPF8, PSEN1, PSMC1, PSMC2, PSMC3, PSMC4, PSMC5, PSMC6,
PSMD1, PSMD11, PSMD12, PSMD13, PSMD2, PSMD3, PSTPIP2, PTBP1, PTBP2, PTBP3, PTK2, PTP4A1, PTPN1, PUM1, RAB10, RAB11B, RAB13, RAB14, RAB17, RAB18, RAB19, RAB1A, RAB21, RAB23, RAB2A,
RAB33B, RAB35, RAB3GAP1, RAB43, RAB5A, RAB5B, RAB5C, RAB6A, RAB7A, RAB8A, RAB9A, RABAC1, RABEP1, RABL3, RABL6, RAC1, RACGAP1, RACK1, RAD18, RAD50, RALA, RALB, RALY, RAN, RANBP1,
RANBP17, RANBP2, RANBP9, RANGAP1, RAP1A, RAP1GDS1, RAP2B, RAPGEF4, RASL11A, RAVER1, RBBP4, RBBP5, RBBP7, RBFA, RBM17, RBM39, RBM4, RBM45, RBM7, RBMX, RBX1, RCOR1, RFC2, RFC3, RFC4,
RFC5, RFX1, RFX5, RHEB, RHOA, RHOT1, RHOT2, RIF1, RIMS1, RINT1, RMND1, RNF130, RNF17, RNF32-DT, RNPS1, ROCK2, RPL10A, RPL11, RPL12, RPL13, RPL14, RPL15, RPL17, RPL18, RPL19,
RPL21, RPL22, RPL23, RPL23A, RPL24, RPL26, RPL26L1, RPL27A, RPL28, RPL3, RPL30, RPL31, RPL32, RPL34, RPL35, RPL36A, RPL36AL, RPL37A, RPL38, RPL4, RPL5, RPL6, RPL7, RPL7A, RPL8,
RPLP0, RPLP1, RPS10, RPS11, RPS13, RPS15, RPS16, RPS19, RPS20, RPS21, RPS24, RPS26, RPS27L, RPS3, RPS6KA4, RPS6KA5, RPS6KB2, RPSA, RRAS2, RSF1, RSU1, RTCB, RTN3, RTRAF, RUVBL1,
RUVBL2, RXRB, SACM1L, SAP18, SAR1A, SART1, SART3, SCAF8, SCAMP1, SCAMP2, SCAMP3, SCARB2, SCFD1, SCFD2, SCML1, SCOC, SCP2, SCRIB, SCYL2, SDF4, SEC22B, SEC23A, SEC24C, SEC31A, SEC61A1,
SEC61B, SEH1L, SEL1L, SENP3, SEPTIN10, SEPTIN11, SEPTIN14, SEPTIN2, SEPTIN7, SEPTIN8, SEPTIN9, SERBP1, SETD1A, SETX, SF3A1, SF3A2, SF3A3, SF3B1, SF3B2, SF3B3, SFI1, SFPQ, SFT2D3, SGK3, SHB,
SHC1, SHROOM3, SIGMAR1, SIN3A, SIRT1, SKP1, SLC25A13, SLC25A3, SLC25A33, SLC25A5, SLC25A6, SLC30A9, SMAD2, SMAD4, SMARCA5, SMARCAD1, SMARCB1, SMARCC1, SMARCC2, SMARCD1, SMARCE1, SMC1A, SMC2, SMC3, SMC4,
SMCHD1, SMN2, SNAP23, SNAPC4, SNF8, SNPH, SNRNP200, SNRNP40, SNRNP70, SNRPA, SNRPA1, SNRPB, SNRPD1, SNRPD3, SNRPE, SNW1, SNX1, SNX12, SNX13, SNX14, SNX2, SNX3, SNX4, SNX5, SPECC1L,
SPEN, SPTAN1, SPTBN1, SREK1, SRP54, SRP68, SRP72, SRRM1, SRRM2, SRSF1, SRSF4, SRSF7, SSR1, SSUH2, STAB1, STAG1, STAG2, STAM, STAMBPL1, STARD10, STARD5, STAT1, STAT3, STAU1, STEAP3,
STK24, STOML2, STX12, STX16, STX17, STX18, STX3, STX4, STX5, STXBP2, STXBP3, SUGT1, SUMO1, SUPT16H, SWAP70, SYK, SYMPK, SYNE2, SYNJ2BP, TAF15, TAF2, TAF5L, TAGLN2, TANC2, TAP1,
TAP2, TARBP2, TARDBP, TBC1D4, TBL1XR1, TCP1, TEC, TFG, TFRC, THAP1, THRAP3, TIAL1, TJP1, TJP2, TLN1, TLN2, TM9SF1, TMED10, TMEM109, TMEM33, TMOD3, TMPO, TNFAIP2, TNFAIP8, TNPO1,
TOM1, TP53BP2, TPR, TPX2, TRAF6, TRAP1, TRAPPC3, TRAPPC4, TRIM21, TRIM24, TRIM28, TRIP13, TRMT1L, TRRAP, TRUB1, TSG101, TSGA10, TUBA1A, TUBA1C, TUBA4A, TUBB, TUBB4B, TUBG1, TUBGCP2, TUBGCP3,
TUBGCP4, TWF1, TXLNA, TXLNG, U2AF1, U2AF2, U2SURP, UBA5, UBC, UBE2F, UBE2M, UBE2N, UBE2S, UBL4A, UBN1, UCHL3, UCHL5, UHRF1, ULK3, UMPS, UNC45A, UNC93B1, UPF1, UPF2, URGCP,
USE1, USH1C, USO1, USP10, USP24, USP39, USP8, USP9X, VAC14, VAMP3, VAMP7, VAMP8, VANGL1, VAPA, VAPB, VASP, VAT1, VAV2, VIM, VIPAS39, VPS16, VPS18, VPS25, VPS26A, VPS28,
VPS29, VPS33A, VPS33B, VPS35, VPS36, VPS37B, VPS4A, VPS4B, VPS51, VPS52, VPS53, VTA1, VTI1A, WASF2, WASHC2A, WASL, WDR18, WDR26, WDR33, WDR77, WRNIP1, XPO4, XPO5, XPO7, XPOT,
XRN2, YBX1, YBX3, YEATS4, YLPM1, YWHAB, YWHAE, YWHAG, YWHAH, YWHAQ, ZBTB7C, ZC3H18, ZC3HC1, ZFPL1, ZFYVE1, ZNF346, ZNF638, ZRANB2, ZW10, ZWILCH, ZWINT

Set: EIF2B4
eukaryotic translation initiation factor 2B, subunit 4 delta, 67kDa. Eukaryotic initiation factor 2B (EIF2B), which is necessary for protein synthesis, is a GTP exchange factor composed of five different subunits. The protein encoded by this gene is the fourth, or delta, subunit. Defects in this gene are a cause of leukoencephalopathy with vanishing white matter (VWM) and ovarioleukodystrophy. Multiple transcript variants encoding different isoforms have been found for this gene. [provided by RefSeq, Jul 2008] (NCBI Entrez Gene Database, 8890)
Link: http://www.ncbi.nlm.nih.gov/gene/8890
